# macrophage migration inhibitory factor binding

Organism: Rattus norvegicus
Source: Gene Ontology annotations
Aspect: molecular function
Evidence codes: IBA biological aspect of ancestor; IEA electronic annotation; ISO sequence orthology

Binding to the cytokine, macrophage migration inhibitory factor.

Genes annotated directly (2):
- Cd74 (CD74 molecule): enables, IEA; IBA; ISO
- Cops5 (COP9 signalosome subunit 5): enables, IEA; ISO

Identifier: GO:0035718
Synonyms: MIF binding
Parent terms: is a cytokine binding
